Organism: Homo sapiens
Source: miEAA, miRWalk Organs mature

microRNAs (4):
hsa-miR-1-3p, hsa-miR-203a-3p, hsa-miR-483-3p, hsa-miR-595

microRNA set: Intercellular Junctions
